Organism: Rattus norvegicus
Source: Wikipathways, Enrichment Map gene sets

Genes (92):
Akt1, Bad, Bmx, Btk, Casp3, Casp9, Cd40, Cdk5, Cdk5r1, Cdk9, Cebpb, Crebbp, Daxx, Eif2a, Eif4e, Eif4ebp1, Erbb2, Fes, Fgr, Fos, Foxo1, Foxo3, Foxo4, Fyn, Gab1,
Gab2, Grb2, Gsk3b, Hck, Hdac1, Hnf1a, Hras, Hsp90aa1, Hspb1, Il6, Il6r, Il6st, Inppl1, Jak1, Jak2, Jun, Lyn, Map2k1, Map2k2, Map2k4, Map2k6, Map3k4, Map3k7, Mapk1, Mapk14,
Mapk3, Mapk8, Mapkapk2, Mapt, Ncoa1, Nfkb1, Nlk, Pik3r1, Pik3r2, Plcg1, Ppp2ca, Ppp2cb, Ppp2r1a, Ppp2r2a, Ppp2r2b, Ppp2r2c, Ppp2r3a, Ppp2r3b, Ppp2r5a, Ppp2r5b, Ppp2r5c, Ppp2r5e, Prkcd, Ptk2, Ptk2b,
Ptpa, Ptpn11, Pxn, Rac1, Raf1, Rb1, Rps6ka2, Rps6kb1, Sgk1, Shc1, Socs3, Sos1, Stat3, Stat5a, Stat5b, Tec, Tmem97

Pathway: IL 6 signaling pathway
Identifier: WP135
